Disease: Amino Acid Metabolism, Inborn Errors
Species: Homo sapiens
Database: DisGeNET, curated associations
UMLS: C0002514
Class: Disease or Syndrome

Associated genes (13):
- AHCY (adenosylhomocysteinase): score 0.30; CTD; 1 papers
- ARG1 (arginase 1): score 0.30; CTD; 1 papers
- GAMT (guanidinoacetate N-methyltransferase): score 0.30; CTD; 1 papers
- GCLC (glutamate-cysteine ligase catalytic subunit): score 0.30; CTD; 1 papers
- MAT1A (methionine adenosyltransferase 1A): score 0.30; CTD; 2 papers
- ALDH6A1 (aldehyde dehydrogenase 6 family member A1): score 0.30; CTD; 1 papers
- PRODH (proline dehydrogenase 1): score 0.30; CTD; 1 papers
- PSPH (phosphoserine phosphatase): score 0.30; CTD; 1 papers
- XPC (XPC complex subunit, DNA damage recognition and repair factor): score 0.30; CTD; 1 papers
- SLC7A7 (solute carrier family 7 member 7): score 0.30; CTD; 1 papers
- SECISBP2 (SECIS binding protein 2): score 0.30; CTD; 1 papers
- EIF2AK4 (eukaryotic translation initiation factor 2 alpha kinase 4): score 0.30; CTD; 1 papers
- D2HGDH (D-2-hydroxyglutarate dehydrogenase): score 0.30; CTD; 1 papers
